Thiamine-responsive megaloblastic anemia
Homo sapiens, Human Phenotype Ontology gene annotations

A type of megaloblastic anemia (i.e., anemia characterized by the presence of erythroblasts that are larger than normal) that improves upon the administration of thiamine.

Identifier: HP:0004860
Synonyms: Thiamine-responsive megaloblastic anaemia
Parent terms: is a Megaloblastic anemia

Genes with this phenotype in their diseases (1):
- SLC19A2 (solute carrier family 19 member 2): thiamine-responsive megaloblastic anemia syndrome (OMIM:249270, 7/7)
